# AURAL ATRESIA, CONGENITAL

Organism: Homo sapiens
Source: Enrichr library DisGeNET
Set type: genes associated with a disease
Resource: https://www.disgenet.org

Genes (59):
- A2M (alpha-2-macroglobulin)
- ACE (angiotensin I converting enzyme)
- AIF1 (allograft inflammatory factor 1)
- ALOX5 (arachidonate 5-lipoxygenase)
- AOC2 (amine oxidase copper containing 2)
- AOC3 (amine oxidase copper containing 3)
- APCS (amyloid P component, serum)
- APOA1 (apolipoprotein A1)
- APOE (apolipoprotein E)
- APP (amyloid beta precursor protein)
- BACE1 (beta-secretase 1)
- BCHE (butyrylcholinesterase)
- CD68 (CD68 molecule)
- CLU (clusterin)
- CSF2 (colony stimulating factor 2)
- CST3 (cystatin C)
- DDR1 (discoidin domain receptor tyrosine kinase 1)
- DYM (dymeclin)
- ELK3 (ETS transcription factor ELK3)
- EPHB1 (EPH receptor B1)
- F2 (coagulation factor II, thrombin)
- FBN2 (fibrillin 2)
- GRIN3A (glutamate ionotropic receptor NMDA type subunit 3A)
- GSN (gelsolin)
- HLA-E (major histocompatibility complex, class I, E)
- HSPB8 (heat shock protein family B (small) member 8)
- IDE (insulin degrading enzyme)
- IL1B (interleukin 1 beta)
- IL33 (interleukin 33)
- IL6 (interleukin 6)
- ITGAM (integrin subunit alpha M)
- ITGAX (integrin subunit alpha X)
- ITM2B (integral membrane protein 2B)
- LAMC2 (laminin subunit gamma 2)
- LRP1 (LDL receptor related protein 1)
- LRP5 (LDL receptor related protein 5)
- MBP (myelin basic protein)
- MME (membrane metalloendopeptidase)
- MMP9 (matrix metallopeptidase 9)
- NOTCH3 (notch receptor 3)
- OLR1 (oxidized low density lipoprotein receptor 1)
- PCYT1A (phosphate cytidylyltransferase 1A, choline)
- PLCB4 (phospholipase C beta 4)
- PLG (plasminogen)
- PON1 (paraoxonase 1)
- PPARA (peroxisome proliferator activated receptor alpha)
- PRNP (prion protein (Kanno blood group))
- PSEN1 (presenilin 1)
- PTPRC (protein tyrosine phosphatase receptor type C)
- SLC1A2 (solute carrier family 1 member 2)
- SLC30A3 (solute carrier family 30 member 3)
- SLC6A2 (solute carrier family 6 member 2)
- SUCLA2 (succinate-CoA ligase ADP-forming subunit beta)
- TGFB1 (transforming growth factor beta 1)
- TNF (tumor necrosis factor)
- TOMM40 (translocase of outer mitochondrial membrane 40)
- TSHZ1 (teashirt zinc finger homeobox 1)
- TTR (transthyretin)
- XPNPEP3 (X-prolyl aminopeptidase 3)
